Gene list: multifactorial inheritance
Species: Homo sapiens
Database: Harmonizome dataset HPO Gene-Disease Associations
Description: A mode of inheritance that depends on a mixture of major and minor genetic determinants possibly together with environmental factors. Diseases inherited in this manner are termed complex diseases. (Human Phenotype Ontology, HP_0001426)
Link: http://compbio.charite.de/hpoweb/showterm?id=HP:0001426
Set type: phenotype
Association: gene-phenotype associations by mapping disease genes to disease phenotypes
Measurement: association by data aggregation

Genes (28):
PTGIS, GDF6, APOL1, CST3, FLT3, SLITRK1, IRF6, PAX4, PNMT, GJB2, BAX, GJB3, BDNF, PPARG, TP53, ABCG8, NLRP1, AGTR1, GDF3, SHANK3, GJB6, BCR, SERPINH1, ITGAM, STOX1,
NLGN4X, SMCHD1, NBN
